Organism: Mus musculus
Source: miEAA, miRTarBase mature

microRNAs (2):
mmu-miR-181a-5p, mmu-miR-425-5p

microRNA set: Lasp1
